# gastrulation (GO:0007369)

Organism: Caenorhabditis elegans
Source: WormEnrichr library GO Biological Process AutoRIF Predicted zscore
Set type: genes predicted for the term from their co-expression with genes already linked to it

Genes (200):
F33E2.5, bed-2, epn-1, scc-3, pha-4, tam-1, eya-1, kal-1, pop-1, grdn-1, pqn-59, sor-1, afd-1, nlr-1, K10C3.4, mcd-1, T26C12.3, unc-71, cam-1, hmr-1, C35E7.5, snrp-200, emb-5, ssl-1, wnk-1,
mig-10, epc-1, ama-1, swsn-4, mep-1, T09B4.5, sto-1, let-19, vab-3, cdc-14, gei-4, cnt-2, EEED8.15, pkn-1, F20C5.6, sam-10, sax-7, set-26, ppm-1.D, C16H3.3, unc-40, sup-26, nono-1, mab-20, magi-1,
mrck-1, let-418, htz-1, lin-66, spc-1, clec-78, igcm-3, pqn-41, dip-2, egl-46, swsn-1, K09F5.6, F13C5.2, zfp-1, Y75B8A.6, spat-3, lin-13, set-19, hrpr-1, pqe-1, jmjd-2, pqn-87, bet-2, syd-2, ceh-20,
lgl-1, citk-1, arrd-4, sop-3, syg-2, bltp-2, let-502, ptp-3, ztf-6, sup-17, sur-2, dex-1, ddr-2, crb-1, plx-1, lat-1, mtm-3, csk-1, rbr-2, mtm-5, din-1, tres-1, ifa-3, C05D9.7, pbrm-1,
baz-2, gogo-1, Y49A10A.2, alg-2, unc-34, hbl-1, sup-37, epg-7, F12F6.1, swsn-7, ani-1, vab-1, daf-1, ced-11, dgn-1, flcn-1, gei-8, ceh-58, phf-10, let-526, chd-7, mbk-2, egl-27, rig-4, ten-1,
top-2, plx-2, cfz-2, pqn-65, tsct-2, W03G11.4, hcp-6, hrpa-1, dlgr-1, sma-1, nra-3, sdn-1, pis-1, noca-1, lin-36, mig-38, F46H5.4, dpy-22, hmp-1, dpy-28, cbp-1, F31A3.5, F53B3.5, C52B9.8, osg-1,
arid-1, mel-11, unc-84, ncam-1, ldb-1, sax-3, swsn-3, elt-1, chd-3, ain-2, F47G4.4, ebax-1, lron-11, F52G3.1, daf-19, chdp-1, sop-2, gex-2, tol-1, fbxc-40, let-711, pqn-20, C06B8.7, skr-21, src-1,
cht-1, R09E10.5, dpy-21, efn-4, mec-8, exc-4, cdh-3, dlg-1, coh-1, fbxc-51, pqn-15, nsy-1, ccr-4, bet-1, dpy-27, cdh-4, inx-3, lam-3, F14B4.1, cdc-25.2, set-16, pqn-80, lam-1, unc-70, cec-8
